CORUM Protein Complexes
Organism: Homo sapiens
Source: Harmonizome
Proteins participating in complexes by manual literature curation

## IKB(alpha)-RELA-cREL complex
Genes: NFKBIA, REL, RELA

## Affixin-actinin(alpha) complex
Genes: ACTN1, PARVB

## PKC-alpha-PLD1-PLC-gamma-2 signaling complex, lacritin stimulated
Genes: PLCG2, PLD1, PRKCA

## RNA polymerase II complex (CBP, PCAF, RPB1, BAF47, CYCC, CDK8), chromatin structure modifying
Genes: CCNC, CDK8, CREBBP, KAT2B, POLR2A, SMARCB1

## CD19-Vav-PI 3-kinase (p85 subunit) complex
A protein complex that contains the cell surface signaling molecule CD19, the Ras guanine nucleotide exchange factor Vav, and the regulatory subunit alpha of phosphatidylinositol 3-kinase (PI3K). (Gene Ontology, GO_0070024)
Genes: CD19, PIK3R1, VAV1

## Ubiquitin E3 ligase (CDC34, CUL1, RBX1)
Genes: CDC34, CUL1, RBX1

## Neddylin ligase (FBXO11, SKP1, CUL1, RBX1)
Genes: CUL1, FBXO11, RBX1, SKP1

## RNA-induced silencing complex, RISC
Genes: AGO2, DICER1, HSP90AB1, TARBP2

## DNA ligase IV-XRCC1 complex
Genes: LIG4, XRCC1

## SH3KBP1-CBLB-EGFR complex
Genes: CBLB, EGFR, SH3KBP1

## Kir4.1-beta-dystroglycan complex, whole brain lysate
Genes: DAG1, KCNJ10

## CBC complex (cap binding complex)
Genes: NCBP1, NCBP2

## Epo-R-PLC-gamma-TRPC2 complex
Genes: EPOR, PLCG1

## DNA polymerase alpha-primase complex
Genes: POLA1, POLA2, PRIM1, PRIM2

## G protein complex (GNG2, GNB2L1, RAF1)
A protein complex formed by the association of the serine-threonine protein kinase Raf-1 with the beta and gamma subunits of a heterotrimeric G protein. (Gene Ontology, GO_0070422)
Genes: RACK1, GNG2, RAF1

## Er-alpha-p53-hdm2 complex
Genes: ESR1, MDM2, TP53

## Shp2-Sos complex, FGF stimulated
Genes: PTPN11, SOS1

## DNA ligase IV-XRCC4-XLF complex
Genes: LIG4, NHEJ1, XRCC4

## PAR-3-VE-cadherin-beta-catenin complex
Genes: CDH5, CTNNB1, PARD3

## Cell cycle kinase complex CDK2
Genes: CCND1, CDK2, CDKN1A, PCNA

## BUB1-BUB3 complex
Protein complex that associates with the kinetochores. (Gene Ontology, GO_1990298)
Genes: BUB1, BUB3

## ITGAV-ITGB3-EGFR complex
A protein complex that consists of an alphaV-beta3 integrin complex bound to epidermal growth factor receptor. (Gene Ontology, GO_0071125)
Genes: EGFR, ITGAV, ITGB3

## MutS-alpha-histone H4 complex
Genes: H4C3, MSH2, MSH6

## Kir4.1-alpha-1-syntrophin complex, whole brain lysate
Genes: KCNJ10, SNTA1

## CBP-RARA-RXRA-DNA complex, ligand stimulated
Genes: CREBBP, RARA, RXRA

## PLC-gamma-2-Syk-LAT-FcR-gamma complex
Genes: FCGR1A, LAT, PLCG2, SYK

## IL-12 subunit p40 homodimer complex
Genes: IL12B

## Cell cycle kinase complex CDK5
Genes: CCND1, CCND3, CDK5, CDKN1A, PCNA

## GPI-GnT activity complex
Genes: PIGA, PIGC, PIGH, PIGQ

## RIN1-STAM2-EGFR complex, EGF stimulated
Genes: EGFR, RIN1, STAM2

